Organism: Rattus norvegicus
Source: miRDB v6.0
Method: targets predicted by MirTarget, scored from 50 to 100; a score above 80 is most likely real

Predicted targets, score 80 to 90 (10):
- Alx3 (ALX homeobox 3)
- Atad2 (ATPase family, AAA domain containing 2)
- Camk2b (calcium/calmodulin-dependent protein kinase II beta)
- Ccdc190 (coiled-coil domain containing 190)
- Clca2 (chloride channel accessory 2)
- Dpp3 (dipeptidylpeptidase 3)
- Hspd1 (heat shock protein family D (Hsp60) member 1)
- Itga6 (integrin subunit alpha 6)
- Lrrc20 (leucine rich repeat containing 20)
- Rad23b (RAD23 nucleotide excision repair protein B)

Predicted targets, score 90 to 100 (11):
- Ccl9 (C-C motif chemokine ligand 9)
- Nhlh2 (nescient helix loop helix 2)
- Ramac (RNA guanine-7 methyltransferase activating subunit)
- Il1a (interleukin 1 alpha)
- Plod1 (procollagen-lysine, 2-oxoglutarate 5-dioxygenase 1)
- Kti12 (KTI12 chromatin associated)
- Taf5 (TATA-box binding protein associated factor 5)
- Sntb1 (syntrophin, beta 1)
- Calhm5 (calcium homeostasis modulator family member 5)
- Npy1r (neuropeptide Y receptor Y1)
- Reep6 (receptor accessory protein 6)

microRNA: rno-miR-494-5p
